GO term: positive regulation of aspartate secretion
Species: Homo sapiens
Database: Gene Ontology annotations
Description: Any process that activates or increases the frequency, rate or extent of aspartate secretion.
Identifier: GO:1904450
Synonyms: up regulation of aspartate secretion; up-regulation of aspartate secretion; upregulation of aspartate secretion
Parent terms: is a positive regulation of organic acid transport; is a positive regulation of amino acid transport; is a positive regulation of secretion by cell; is a regulation of aspartate secretion
Regulates: positively regulates aspartate secretion
Aspect: biological process
Evidence codes: IEA electronic annotation; ISS sequence or structural similarity

Genes annotated directly (2):
- ABAT (4-aminobutyrate aminotransferase): involved in, IEA
- SLC12A2 (solute carrier family 12 member 2): acts upstream of or within, ISS (occurs in astrocyte of the cerebral cortex; occurs in cerebral cortex; part of cellular response to potassium ion)
